Organism: Xenopus laevis
Source: Alliance of Genome Resources disease annotations
Evidence codes: IEA electronic annotation

Associated genes (11):
- epas1.S (endothelial PAS domain protein 1 S homeolog): marker via orthology, IEA based on EPAS1 (Hsa)
- ccnd1.L (cyclin D1 L homeolog): implicated via orthology, IEA based on CCND1 (Hsa)
- hif1a.S (hypoxia inducible factor 1 subunit alpha S homeolog): implicated via orthology, IEA based on HIF1A (Hsa)
- slc18a1.L (solute carrier family 18 member A1 L homeolog): marker via orthology, IEA based on SLC18A1 (Hsa)
- ccnd1.S (cyclin D1 S homeolog): implicated via orthology, IEA based on CCND1 (Hsa)
- slc18a1.S (solute carrier family 18 member A1 S homeolog): marker via orthology, IEA based on SLC18A1 (Hsa)
- mmp3.L (matrix metallopeptidase 3 L homeolog): implicated via orthology, IEA based on MMP3 (Hsa)
- vhl.L: implicated via orthology, IEA based on VHL (Hsa)
- hif1a.L (hypoxia inducible factor 1 subunit alpha L homeolog): implicated via orthology, IEA based on HIF1A (Hsa)
- vhl.S: implicated via orthology, IEA based on VHL (Hsa)
- epas1.L (endothelial PAS domain protein 1 L homeolog): marker via orthology, IEA based on EPAS1 (Hsa)

Disease: von Hippel-Lindau disease
An autosomal dominant disorder caused by mutations in a tumor suppressor gene. This syndrome is characterized by abnormal growth of small blood vessels leading to a host of neoplasms. They include HEMANGIOBLASTOMA in the RETINA; CEREBELLUM; and SPINAL CORD; PHEOCHROMOCYTOMA; pancreatic tumors; and renal cell carcinoma (see CARCINOMA, RENAL CELL). Common clinical signs include HYPERTENSION and neurological dysfunctions.
Identifier: DOID:14175
Synonyms: angiomatosis retinae; Familial Cerebelloretinal Angiomatosis; familial cerebello retinal angiomatosis; Hippel-Lindau disease; Hippel-Lindau syndrome; Lindau's disease
Parent terms: is a hemangioblastoma; is a Neurocutaneous Syndromes; is a Angiomatosis
